Gene list: SP in entorhinal cortex
Species: Homo sapiens
Database: Harmonizome dataset Allen Brain Atlas Prenatal Human Brain Tissue Gene Expression Profiles
Set type: tissue
Association: gene-tissue associations by differential expression of gene across tissues
Measurement: gene expression by microarray

High expression (971):
SLC35F6, MKNK1, FAM226A, OR2T8, REG3A, ZNF663P, DEFB4A, LOC441268, SERPINB13, GPR82, GTSF1, ARID3B, RS1, SEC31B, NONO, C1orf56, ZNF845, LZTS1, RBCK1, TARM1, APC, OR8S1, LINC01114, SIGLEC8, RGL2,
DND1P1, LINC01144, FBXO11, TBC1D10C, MAGEC3, WSB1, FAT1, PDE7B, SYTL4, FATE1, CHRNE, IFNA16, CYP7A1, LDAH, OR8K5, ZNF347, OR4P4, ZC3H6, CABP2, DRC12, ZNF713, PKN2, AGO1, PIK3IP1, IFFO2,
PGBD2, RTP2, C2CD4A, CLPS, SCN5A, FNBP4, RHOXF2B, NACA, SENP1, RPS6, WHR1B, ANAPC2, ADPRHL1, MTCP1, DDX17, TTC27, RFX2, GOLGA8EP, TRPA1, SYCP2, ELAVL2, TNRC6A, OCSTAMP, SEC63, RXFP3,
SLC36A2, PDE3B, TYW1B, CYP3A43, LRRC37A4P, CERS6, SLC10A2, RAB6A, CNGB3, HELB, HERC2P2, TGS1, SLF1, UCN3, LRGUK, CTNND1, IZUMO4, PMS2P3, NBPF4, WDR36, MMP21, ZNF436-AS1, GOLGA8A, NPFFR2, ZNF454,
DCTN4, NAA16, FITM1, TEX9, AKAP6, SPTSSA, CBX6, AMY2A, TMEM214, AIMP1, LRRC37A16P, NAA25, GAL3ST2, MIER1, MS4A1, NRG4, OTC, UBXN2B, GATAD1, LRRTM2, GPR137C, ACTR2, TTC17, CREBRF, SLITRK2,
KRT24, PCYT1A, OR51G1, AASDH, PALM2AKAP2, RMND1, ZFC3H1, ZNF331, CHSY1, RNF168, ANKAR, RLF, LOC100287825, CCDC7, OR3A1, KCNK9, POGLUT1, STAT1, TASP1, SERPINB3, TGM6, YIPF7, ZHX1, YTHDC2, SERPINA4,
DDX10P2, AXDND1, ZNF812P, PRAMEF1, UQCC4, DPY19L1, KIF1B, PHEX, SLC16A7, KCNU1, CASP8AP2, HNRNPU, THAP6, LYPD4, AGGF1, LOC646513, AGAP9, CD46, USP34, UHMK1, DDX4, SCLT1, ZBTB11, SMA4, FMNL2,
MYSM1, KCNK16, GEN1, DBT, ZBTB26, KBTBD2, GIP, IZUMO2, DCD, MGC2889, SYCP2L, TENT2, TRIM50, AMY1B, TCN1, EPM2AIP1, CDC42EP1, SERPINB4, CEP290, TOPORS, RAB25, FBXW11, BATF3, OOEP, ZNF546,
ZNF507, LUC7L3, PIP5K1A, TPRG1, BRWD1, CNTNAP2, CCDC83, MDN1, PTPRS, MBNL1, CNEP1R1, ZC3H13, MGC39545, HMGN3-AS1, ACAD11, ASAP1-IT1, HAND2, CEP44, DHX33, LOC646999, RTP3, LOC442572, EXOC4, ROCK2, SEMA3C,
MEF2D, CHRM4, MOGAT2, DPYD, GPR156, MTMR8, AFDN-DT, LINC00999, SNHG12, ANKRD33B, MAP4K5, TRPM7, REL, TAGAP, EMSY, RAPGEF2, AP4E1, MTM1, ANKRD36B, LILRP2, TYR, NOXRED1, BTNL8, MS4A14, ZNF80,
SCNN1G, LOC392264, NAA35, SPRED2, VPS26A, ZNF502, RASA2, CMTR1, TMEM168, ADAMTS10, CITED2, ZNF697, ITSN2, HCG22, EPC2, FHIP2A, TGM1, PLGLB1, SMG1, AHSA2P, ZC3H8, KLHDC1, SORBS1, KDM5A, FUT9,
FKTN, ATP1B2, VCAN, SPOPL, PROK1, WAC-AS1, BTN2A1, LEFTY2, ZNF25, OR52N5, SUN3, SASS6, NAF1, TRIM52, KRT8P41, SLC12A8, TEX46, PAPOLA, TMEM260, LINC01599, SAA4, B4GALNT2, CXCR2P1, RC3H1, MEIS2,
C11orf21, MPZL2, FIRRM, NACA4P, GOLGA8O, CCT8, RAD9B, C10orf55, MESTIT1, WEE2-AS1, ZNF436, GUSBP2, SLC16A13, SYNRG, RAB40A, MNMIP1, HDAC4, TMEM87A, ZNF441, PAG1, LOC646976, IL26, OTUD1, APPL1, BTBD8,
ZNF300P1, IKZF5, PATL1, DOCK7, HPR, CNTD1, CFAP47, LIPH, RPS2, ZNF654, OR5H6, OFD1, UTP23, LOC283861, GOLGA8IP, CNDP1, EXOC6, PRORSD1P, LARS2, DENND5B, ZNF136, TMEM192, PEX1, HNRNPDL, LINC00588,
PIK3R2, SECISBP2, DICER1, GUSBP11, DPY19L1P1, NPY2R, NEMF, LPAR3, TMEM263, TNFRSF11B, FLJ37201, TRIM9, RAB40AL, KHDC3L, BLID, ZMYM5, USP38, TSPAN5, CCL8, POC1B, LINC02873, ARL10, ZRANB2, KIF21A, FBXO38,
RPS12, PSMA3-AS1, CUL5, UBE2Q2P1, LOC728673, ANKRD36C, ADAM9, CYP4F12, FLJ32154, BTBD7, FLJ33534, CCNL2, SANBR, TMC1, PLD6, BEST1, N4BP2L2, PCYOX1L, IVNS1ABP, ANKRD10, CXCL8, CFHR4, SRRM4, LRIF1, CFAP210,
PRRC1, PILRB, LOC100288367, ABRAXAS1, NSMAF, RBBP6, CYP11B2, LOC100133131, KRTAP4-2, SRSF8, TMEM135, FMO2, EIF3M, SLC16A9, TNFSF15, FCAMR, ACBD7, ADGRL2, TRIT1, ZNF514, MTX3, GZF1, FTCD, RAB3GAP1, ZNF692,
FOXO3, ZNF24, TARBP1, SOX10, SNORD14E, NKTR, CBARP, SEMA6D, PLA1A, DCAF16, ZNF490, MBTPS2, TSKS, NFAM1, ZNF224, RAB22A, MXI1, RIOK1, ERP27, SMIM15, UTRN, KLF3-AS1, ANKRD36BP2, CASQ2, CHAT,
CGA, PDSS2, AGAP2, C2CD5, UPF3B, GSG1, SLC15A4, CLDND1, FZD1, SLC4A7, RSRC2, SGCZ, SNIP1, VIRMA, PASD1, CCDC91, TTC14, TECTB, UFL1, LRRC74B, CCR2, LCA5, DOCK2, PARD6G-AS1, ZNF14,
HLTF, ZBTB43, OR1L6, LONRF1, ZNF518A, SNTG1, LACC1, CIRBP, SST, ZNF236, MYH3, VN1R1, SHPRH, TBC1D31, PPP1R12A, SLC6A11, LCLAT1, STXBP4, DYTN, CHM, ERCC6L2, DPY19L2, ZNF217, NBN, NPAT,
FLJ42627, PCDHGB5, PPP2R5E, ZNF644, MCL1, TDRD3, ZNF791, IZUMO1R, TRHDE, SLC38A9, CADM1, RESF1, MRPL45P2, L3MBTL1, ARL14, SDR16C6P, SPRY2, ALS2, CIRSR, LOC493754, PFKFB4, FOS, BACH1, CFAP53, AGXT2,
MCF2L2, PRR32, SBNO1, SLC6A9, RASA1, TRIM40, ZNF124, TAOK1, MYCL, TMEM51-AS1, DEPTOR, DMTN, LANCL1, DSE, LEPROTL1, HABP2, COX20, TFAP2D, CLDN6, GNA13, FANCM, FBP2, LGALS16, CEP97, RMDN2,
MMP1, CELF2, MANSC4, IBTK, BRD10, RPL12, CEBPG, ADGRL3, CATSPERE, LINC00597, ZNF503-AS1, SREK1, LRIG1, NR2F1, ALKBH1, HLA-DOB, TFB2M, PIGX, MCM9, FAM184A, STEEP1, RNGTT, KLHL40, TXNDC16, FAM221B,
PPIL4, CEP170, ZNF800, TIGD1, RNF111, MIPOL1, EIF5, GBP2, IQSEC1, FBXO21, MIGA1, ZNF678, ST8SIA4, XKR5, STX16, ZNF292, RSF1, ZMAT1, AGPAT4-IT1, CUL4B, CD69, FAM217B, ZFAND1, RALGAPA1, NT5C3A,
UNC5B-AS1, HAPLN2, NPVF, BEST3, HSP90B1, ETNK1, PEG10, NACAD, SIX4, EEF1G, TASL, CLEC9A, N4BP2, EXOC5, RAB3IP, IL22RA1, REV1, CST6, CALCB, BCLAF1, RETREG3, SLX4IP, CPAP, LOC100294033, DCANP1,
ZNF512, CBR4, PNISR, THOC2, ZNF251, KRR1, STXBP6, GAN, IL1RAPL1, PCDHGA8, ZNF257, GABPB2, AMER2, ZNF10, CNOT6L, BTN3A3, METTL2B, SLC13A1, AKAP9, ZNF451, UAP1, SRP72, C10orf67, ATG2B, C4orf46,
PRDM1, MIR100HG, GAPDH, ING3, USP51, EIF2AK2, WAC, MOBP, MYEF2, FASTKD3, CTAGE6, MTF2, DUS4L, CBLL1, RBM27, DGKI, ATP8B2, ST6GAL2, PKD2L1, ST8SIA1, CYSLTR1, SLC8A1, GRIA3, TRIM71, HHIP-AS1,
GRXCR1, SKIC3, FXYD3, GAB4, SLC25A43, CACNB4, ETV1, ZFYVE16, ZNF106, FYTTD1, VSTM5, LARP1B, HIP1, PCAT4, TTTY7, GALNS, OTUD3, PRKCI, PPP4R3A, KBTBD3, H2BC11, TXNIP, ATG4C, ZNF419, MAP3K2,
LOC220077, CCSER2, MKLN1, PSIP1, LNPEP, EGFR, MMP12, EXO5, GUCY2F, ITPR3, FAM9B, ACVR2B, ZNF148, ARID2, PALB2, RBM25, CLCA1, IL7R, DOP1A, CLDN23, PTPRN, ACTL6A, PI4KAP2, SPTY2D1, RPF1,
SMG1P7, ACTL8, ARB2A, NETO1, SYNJ2BP, NR1H4, CS, USF2, SMAD9, ZNF22, MTHFD2L, FAM117B, DSC1, ZFP37, MBP, TSLIG3B, FDXACB1, RNF217, SLC22A11, NCR2, HTR1F, DDX3X, ENAH, HCG18, GALC,
LIN28B, EDRF1, LAG3, CTAGE1, LAT, CLDN19, RPS18, CPSF7, CTAG1B, PHF3, RFX3, FNDC3B, PIAS2, SLC35F1, ASCC3, TRIM4, STIM2, ELK4, PLEKHA1, PRDM8, DSEL, DCAF13P3, GUCA2B, MBOAT1, LRRC58,
TRIM33, PIPOX, LRRCC1, METAP2, EXTL2, MAP3K19, PPP1R3D, SYNGAP1, EPN2, CCDC152, GCG, LPXN, HERC2P4, SAMTOR, STRN, PLXNA2, NEB, OR1L4, ZBTB44, NOL8, GAPVD1, TBC1D32, SPART-AS1, RPS2P32, DNAJB14,
ZNF41, SLC10A7, KAT6A, ALLC, RFTN1, DERL1, ZDHHC20, RAB14, ZNF22-AS1, ZNF280C, SMC3, FLJ44635, PUS7, GHRL, IQUB, TCAF1, PTPRZ1, ZCWPW1, DNAJC3, PCM1, DYNLRB1, CELF5, BTN3A1, IVL, LOC114224,
RAPGEF6, NSA2, THADA, BLTP3B, LYSMD3, EYA4, GAD1, INTS6L, VAV3, USP49, TNPO1, TMEM31, MEX3C, NACA2, PPP4R3B, LATS1, PHF21A, SLC46A3, ZSWIM6, GAGE12J, ZNF608, TNFAIP3, C4A, GCH1, GOLGA8J,
GSX2, GDF3, PTBP2, LOC100133299, LIAS, ARL13B, CDK7, ADAR, ATXN1L, CWC22, TNFSF11, PLCB1, FCRL3, DYNC2H1, NCF1C, NEDD9, TATDN1, LOC100131360, MS4A13, ARL14EP, MIRLET7BHG, OSMR, NUS1, SOX6, RNF170,
STH, PRUNE1, ERP44, HDHD3, CD84, EEA1, LOC100133315, RPL35A, KDM7A, TMEM209, KRTAP3-3, SMARCAD1, TASOR, GUSBP1, NDC1, ZC3H12C, USP24, ZNF738, CEP57, ASXL3, PMS1, GOLGA6L5P, RIMKLB, NRAS, GOLGA6L9,
PIK3R1, MAP3K7, MAGEB1, SNX19, SNHG1, MAP3K1, SLC43A3, PCARE, ACAP2, GPHN, HECTD2, PLEKHA3, SGO2, CRYZL1, RSBN1L, C3AR1, HPS5, ZMYM6, SPATA1, OXSR1, TMEM176A, TAS2R30, RPSAP15, PABPC1L, ARRDC3,
PIK3C3, IFRD1, TNRC6B, ZNF432, UBXN4, SRFBP1, SLC33A1, GRIA1, MKRN3, UBE3A, CASC3, KIF24, PTPRD, OVGP1, PGAP1, KRT27, EPB41L4A, GOLGA4, LOC400099, PLAA, GOLIM4, SDAD1, STRN3, NOBOX, TLR10,
MSANTD2, NIFK, RO60, MTBP, ERGIC2, DBR1, PUM2, TNKS, TBC1D3F, CYP7B1, BARD1, SMYD4, PRKAA2, TEKT1, KCNC2, CFAP96, SVEP1, TRPC6, LRRFIP1, CHML, TAC3

Low expression (617):
CHCHD1, SCN4A, APCS, RHEX, HAAO, ZNF358, COX17, WDR81, UQCC5, TBC1D3P5, HR, DKK4, MAP1LC3BP1, CCDC97, ASB4, KLC2, B3GNT6, LINC00626, TRPM5, OR1J4, R3HDML, GPR176, LAMTOR2, POMP, CXCR5,
SYAP1, TBC1D10B, TNFSF13, FABP4, TMPRSS7, MRPL54, MMRN2, ANGPT4, LOC649305, TXNL4A, FHOD1, RASIP1, UQCC2, OR7A17, ADAMTSL2, CCL19, OR1D2, LOC100289143, HCRT, MPV17L2, VN1R5, RRAD, UQCRQ, SSTR3, COPS9,
RASGRF2, OR1S2, ZNF444, GDF7, NOP10, C1QL4, MRPS17, ITGB7, DDO, NUMBL, RORC, XCR1, CTRL, KCTD14, COL21A1, ROMO1, LINC00319, SLFNL1, MRPL2, SPOUT1, ZC3H12D, CDX1, ATP5MK, LCNL1, DHDDS,
MOB2, GAS8-AS1, ALKBH7, CACNG5, KDELR3, ADAM21, SMR3A, GRB7, NDUFA13, TUT1, HCP5, NIBAN3, ZNF593, CRIPTO3, SLFN14, SLC22A14, TBC1D20, CD300E, LCTL, DGKQ, OR14I1, PERP, DYNLL1, CRB3, EPHX1,
OR6N2, IL12RB1, OLFML1, MAFIP, CETN1, SSNA1, OR2T33, LINC00421, GPR15, SH3BP1, CHRNB2, ANAPC11, FOXC2, ICAM4, UBL5, NMUR1, KRTAP5-9, SLC14A2, IFITM10, BCORL1, PLBD2, NDUFB7, RNF207, PYY2, FGFRL1,
ZNF837, PLA2G2C, MRPL20, ARHGEF16, PRKN, C4BPA, SPTBN5, CASTOR1, MRPL52, CCT8L2, TCOF1, AOX1, TIMM8B, PODXL, HSDL2-AS1, WDR18, CALML3, MIF, DPM2, TFF1, SYP, SERINC4, CALM2, ZFAND3, MLNR,
LMTK2, MRPL12, PTPN23, LTBP4, AVPR2, MBOAT7, LRRC23, OR2A12, SLC23A3, ACOT11, SLC31A2, ALG3, CYP3A7, PIM2, TYMP, FKBP11, SNAPC2, PEPD, NPTXR, CNR2, HIGD1A, NAGLU, C1orf122, SLC25A39, COX6C,
IL17REL, ITGA9, AQP10, POM121C, LINGO4, GET4, TEX264, NMRK2, KRTAP11-1, SCARA3, DHX34, ATP5MF, GRWD1, LCE5A, NDUFA2, CSPG4P2Y, GGT3P, NAALADL1, PFDN6, TNK1, KLC4, ODAPH, SLC17A9, SMIM1, LAIR2,
OR8D1, PSMB3, CPSF4, SNTA1, CHAC1, C2orf42, SEC14L5, TAAR6, NR5A1, PROKR2, TIPE1, LGR6, SNX18, COL17A1, FCRL2, EGR4, EMC10, NADK, DNAJB2, OR8B3, PIGT, BMP5, PTRH1, MAPK3, SCGB3A1,
IRF1, LOC390760, FUT5, CTSO, LPAL2, ESPNL, CCDC9, HLA-DMA, CLDN25, MEIOB, RAB1B, OR51S1, AAR2, P2RX2, ACOT8, GPR37L1, KRTAP10-5, KCTD21, GADD45GIP1, PROX2, SDHAF4, ATP5PB, LOC730098, CIC, ASB15,
TEX29, FLYWCH2, PRSS8, LYPLA2, MRPS11, TBX10, INTS5, TPRX1, PRKCQ, MTCL2, MAGEA2, RNF139, KRTAP19-8, MAP3K12, CCDC40, SLC5A10, LCE3E, IL12RB2, SOD2, FERD3L, POMC, MRPS12, MX2, NDUFAF3, HOXB-AS3,
PNKD, SNRNP25, CLDN3, CDR2L, URM1, UBL4A, FSCN2, EPHX3, CFAP221, OR6N1, C16orf89, DESI1, PGA3, ACSM2B, PAH, CLDN15, PSD4, C10orf53, OVCA2, TSPAN4, OR6X1, EMC3, FIZ1, FAM3D, SERHL2,
DNAJC22, RNPEPL1, F5, SCNN1B, FKBPL, RAB30, S1PR4, GFER, ZNF205-AS1, COBLL1, UQCR11, SERHL, NR1H3, DMRTC2, LOC100127886, KIAA0087, C2orf81, WHRN, FOSB, LRRC69, FOXN3-AS1, UGGT1, BSG, MYL9, TEX19,
OR2M1P, C22orf31, TPGS1, COX7B, ADAMTS14, PLAC4, OR2J2, AIRE, OR2M7, MDS2, NDUFA3, GJB3, SLC25A45, PET100, LY9, TMEM140, LOC648987, MRPS24, SCP2D1-AS1, VPS9D1, SFTA1P, MVD, KLHDC8B, UGT2A1, IPO4,
FOSL2, FAM201A, HOXA11, FMNL1, KRTAP2-1, PRSS58, SLC6A20, STRN4, GOSR2, D2HGDH, SPATA2L, CD27-AS1, SPPL2B, MED31, DOC2GP, GRIN2C, SH3BGRL3, PLOD1, USP43, LOC393078, KPLCE, ADGRG5, DCTN1, ARL8A, TRIM11,
ANO9, OR8U9, SEMA3G, SCIMP, GH1, DKFZP434A062, B9D2, TMEM92, ARMH3, BHLHA15, IGFN1, KCNH5, CLCNKB, FMO5, UBE2L3, RAB11B, SLC24A2, F9, TMEM161A, AMHR2, TALDO1, RAB3IL1, TUBA4B, CHRNA10, NDUFS6,
PGF, MICOS10, FAM3A, EXOC3L2, LMAN1L, LOC100128775, HLA-DOA, COX6B2, PKM, TUBGCP6, SCGB1D2, PLEKHG5, KRTAP19-7, OR6C2, GABRR1, OCEL1, OR4A47, DUSP8P1, KIR2DS4, HS3ST3A1, PCDH1, ACHE, MECR, GLB1, EVI5L,
SLC45A1, PGK2, KCNJ5-AS1, TXNDC17, LTBP2, MFGE8, ACTN3, HSPA9, APLF, TUSC2, KYAT1, ANKRD13B, MMS19, OR4X2, ACSM1, DEGS1, OXT, POU5F1, SEBOX, GABRP, LYPD2, GHDC, POLR2L, OR14A16, AGRN,
NXPE2, HES4, OR1D5, CDC42BPB, DUSP21, PTPA, PPP6R1, CHLSN, MTRF1, TBXA2R, ALDH4A1, PRM3, CLDND2, DPT, DLGAP2, ZC3H12A, ZFYVE1, LOC780529, CDC50B, CCNO, LCE2B, GBA1, KRTAP19-1, SCARB1, IFNLR1,
SCAND1, TMEM238, NPHS1, P2RY8, LOC729887, FASTK, PEX16, NSDHL, GRAMD1B, RNF167, AKAP8L, SLC25A3, HSH2D, MAP1LC3B, PRLH, CD248, KLF14, STUB1, TSR3, PRR19, NPY4R, CARD14, C11orf42, OR5V1, LINC00473,
IL22RA2, AP2B1, RASGEF1C, KCNH3, ARHGAP4, EFCAB6, ZNRD2, GORASP2, RRS1, NEK8, ZBTB46, BMPER, PLAC8L1, IRF6, PRELID1P1, RHOXF1, NUDT17, MSLN, KRTAP21-2, COASY, OTUD6A, GJA10, PDE6G, AGPAT2, SEMA3F,
KHK, RGS9BP, TGIF2LY, DEFB119, GLIS2, FLT3LG, SLC12A9, PROM2, HCN3, STRA13, CCDC167, DDX54, PPT2, IL17C, CNTROB, NR1D1, LOC284412, TOGARAM2, EXTL1, SLC25A51P1, MARK2, MRPL55, GGTLC2, NEDD8, LOC729973,
SLC9A1, OR6W1P, ZER1, COX5B, FBXO10, PRICKLE3, SHC2, ZNF574, NHERF2, SCGB1D1, DENND1A, PHOSPHO1, CACNG1, FUT3, SH3GLB2, KLHL33, TUBA3E, RSPH6A, CMAHP, SBK1, ISM1, NEK11, TMEM231, FTH1P14, MMP28,
RANGAP1, FDXR, MSLNL, PANX3, CHMP4A, MMACHC, MISP, ASCL4, ATP4A, GPR31, PRR13P3, SLC4A5, TNMD, TSSK3, ARL2, SH3GL1, TPSAB1, NDUFS7, EXOSC4, NWD1, MNX1-AS1, GKN1, GUCY2C, OR52W1, SPNS2,
PER1, LOC388955, LTK, PRSS55, GATD3, IPMK, SLC6A13, DHH, CRACD, ADAM23, CLEC14A, POLR1HASP, TMCO4, METTL26, RASSF9, DEFB130A, AHNAK
